GO term: SAGA complex assembly
Species: Drosophila melanogaster
Database: Gene Ontology annotations
Description: The aggregation, arrangement and bonding together of a set of components to form a SAGA complex, a SAGA-type histone acetyltransferase complex that contains Spt8 (in budding yeast) or a homolog thereof.
Identifier: GO:0036285
Synonyms: SAGA complex formation
Parent terms: is a protein-containing complex assembly
Aspect: biological process
Evidence codes: IMP mutant phenotype

Genes annotated directly (1):
- Atxn7 (Ataxin 7): involved in, IMP PMID:24493646
